MEOX2 (mesenchyme homeobox 2)
Homo sapiens, ChEA3, GTEx co-expression library

Content: the 300 genes whose expression follows the factor's most closely across GTEx samples

Co-expressed genes (300):
EBF2, EBF3, PEAR1, LHFPL6, PDGFRL, PLSCR4, ABCA10, NR2F2, EBF1, UTRN, RBMS3, AHR, KCTD12, CAVIN1, REM1, ITGA6, PRICKLE1, CD34, ABCA8, ARHGAP42, LINC00924, VIT, ABCA9, EPB41L2, MYCT1,
GSN, MMRN2, MFAP5, UACA, SH3D19, ARHGEF10, PLXND1, GLI1, LETR1, AHNAK, THSD7A, OLFML2B, NR2F2-AS1, PLAC9, FAM180B, GNG11, PODN, MXRA8, DIPK2B, AFAP1L1, FIGN, SHOX2, IGFBP6, ARHGAP29, LINC02202,
ECM2, SLC66A3, CFD, NR3C1, INF2, PDGFRB, PARD3B, EGFL8, FGD5, LMO7DN, ADGRL4, FBXL3, CLEC14A, AVPR2, PMP22, VIM, GAS2L3, SPRY2, CASKIN2, DACT1, RHBDF1, GPC3, SBSPON, PLEKHA4, CHRDL1,
GARRE1, SOX13, GJA4, ABCA6, MEOX1, CAV2, FAM124B, TIMP2, SWAP70, FER, EPS8, TCF7L1, HSPG2, CLEC3B, NGFR, FOXD3, PHLDB1, IL17B, RHOJ, TNS2, TIE1, ACKR3, SORBS3, ADCY3, SLIT3,
PTGFR, CDH5, PTPN12, OLFML1, AMOTL2, HID1-AS1, APBB2, SMCO3, PRRX1, TNXB, TSPAN4, ADCY4, RAMP2, FOXD3-AS1, SOX17, LRRC8C, CYBRD1, RASAL2, NRP1, ATF7, WNT11, LMO7DN-IT1, FZD1, STARD13, TGFBR2,
KANK4, APOD, FBXL7, FOXD2, CALHM2, CYYR1, FADS3, ECSCR, PHLDA3, SPARC, FAM241A, NR1H3, PRX, ISLR, LINC01028, ARHGEF15, SESTD1, NEK1, TEX41, TIMP3, COPZ2, SPRY1, APOL3, DDAH2, HOXC5,
EHD2, NOTCH3, SCARA5, ARHGAP31, LGI4, CYTH3, ANGPTL2, PAPLN, DLL4, LIMA1, SERPING1, SENP7, MYO1C, DCLK3, WNT6, ANGPTL7, COL15A1, TACR1, KLF7, CLDN19, FLRT2, SPTBN1, COL6A4P1, LINC01140, EMCN,
GSC, RIMKLB, ESAM, LINC02237, LCTL, RAB3IL1, SLFN11, NEURL1B, BMP6, HTR1F, GFRA3, PICALM, HSPA12B, TJP1, SFRP4, ABI3BP, THSD1, DCN, KLF2, FMNL3, FAM162B, TMEM109, SLC12A4, CYGB, FGF16,
WTIP, NEDD9, ITIH5, PALMD, BMP8B, FKBP9, CD99, INPP4B, MOCS1, EHBP1, ADIRF, CAV1, NFIB, LAMA4, NCMAP, DENND6A, CRTAP, MAP7D3, FGF7, CNTLN, LINC00028, MPZ, LEPROT, DRP2, CD36,
GAB1, PML, SLC22A3, CDH6, CD300LG, COL5A3, CAVIN3, C1S, IGF2, BIRC7, TBX18, CXCL12, SORCS1, RAMP2-AS1, DLC1, FLNB, HSPA12A, A4GALT, LDB2, LTBP4, SEMA3G, COL28A1, SPRED2, SP3, MYOC,
ITGB1BP1, ZNF366, LRRC32, CALHM5, VWF, KLF6, SNX9, CYP2U1, MIA, OR6B2, SYNE3, CWF19L2, DHH, PROS1, CCDC3, RASSF9, RHOA, LAMC1-AS1, NACC1, CNTF, UVRAG, LINC00989, ADAMTS9-AS2, ARHGAP19, TMEM35B,
RBMS2, ANKRD50, USP53, GABPA, TET1, CRIM1, SNRK, BTNL9, ERG, MAML2, TSPAN15, USHBP1, STEAP4, TTC28, SNTB2, RSU1, EGFL7, ANKRD29, ROBO4, JAM2, TCF4, ROCK1, C1QTNF5, ZBTB8A, RRAS
